Kinase: EphA6 (EPH receptor A6)
Species: Homo sapiens
Database: KEA3, NetworKIN library
Content: substrates predicted by NetworKIN

Predicted substrates (38):
LCK EPHA5 ARNT PIK3R1 EPHA4 NGEF EPHA1 TIAM1 EPHA7 EFNB1 KIF2B EFNB2 SRC EPHB1 FGR TBCA BCAR1 EPHA8 CD247 EDIL3 GRB2 CTNND1 CDK5 FYN EPHB6
EPHB3 VAV3 VAV2 LYN RASA1 EPHB4 YES1 CBL EPHA2 DNM1 BLK EPHA6 EPHA3
